Organism: Homo sapiens
Source: CellMarker 2.0
Tissue: Pancreas
Condition: Pancreatic Ductal Adenocarcinoma

Marker genes (4):
- COL1A1 (collagen type I alpha 1 chain): experiment (PMID 33819739)
- MMP11 (matrix metallopeptidase 11): experiment (PMID 33819739)
- SFRP2 (secreted frizzled related protein 2): experiment (PMID 33819739)
- FAP (fibroblast activation protein alpha): experiment (PMID 33819739)

Cell type: Classical cancer associated fibroblast, Pancreas, Pancreatic Ductal Adenocarcinoma
Papers: Single-cell RNA-seq reveals dynamic change in tumor microenvironment during pancreatic ductal adenocarcinoma malignant progression. EBioMedicine 2021 (PMID 33819739)
